ATF6
Homo sapiens, Harmonizome dataset Pathway Commons Protein-Protein Interactions

activating transcription factor 6. This gene encodes a transcription factor that activates target genes for the unfolded protein response (UPR) during endoplasmic reticulum (ER) stress. Although it is a transcription factor, this protein is unusual in that it is synthesized as a transmembrane protein that is embedded in the ER. It functions as an ER stress sensor/transducer, and following ER stress-induced proteolysis, it functions as a nuclear transcription factor via a cis-acting ER stress response element (ERSE) that is present in the promoters of genes encoding ER chaperones. This protein has been identified as a survival factor for quiescent but not proliferative squamous carcinoma cells. There have been conflicting reports about the association of polymorphisms in this gene with diabetes in different populations, but another polymorphism has been associated with increased plasma cholesterol levels. This gene is also thought to be a potential therapeutic target for cystic fibrosis. [provided by RefSeq, Aug 2011] (NCBI Entrez Gene Database, 22926)

Link: http://www.ncbi.nlm.nih.gov/gene/22926
Set type: interacting protein
Association: protein-protein associations from low-throughput or high-throughput protein-protein interaction data
Measurement: association by data aggregation

Genes (33):
APP, ATF6B, BPGM, CREB1, CREB3L3, CREBZF, CRTC2, DDC, FBXO6, GTF2I, HNF4A, MAPK1, MAPK11, MAPK14, MAPK3, MAX, MBTPS1, MBTPS2, MYC, NFYA, NFYC, NNMT, SAR1A, SREBF2, SRF,
SUMO2, SYVN1, TAF1, TNFRSF1A, UBC, WFS1, XBP1, YY1
